Seckel syndrome 1
Caenorhabditis elegans, Alliance of Genome Resources disease annotations

A Seckel syndrome that has material basis in homozygous or compound heterozygous mutation in the ATR gene on chromosome 3q23.

Identifier: DOID:0070007
Synonyms: microcephalic primordial dwarfism 1; microcephalic primordial dwarfism I; nanocephalic dwarfism; SCKL1; Seckel-type dwarfism
Parent terms: is a Seckel syndrome; is a microcephaly; is a Facies; is a Dwarfism
Evidence codes: IEA electronic annotation

Associated genes (1):
- atl-1 (Serine/threonine-protein kinase ATR;non-specific serine/threonine protein kinase): implicated via orthology, IEA based on ATR (Hsa)
